# Polyp Of Large Intestine

Organism: Homo sapiens
Source: Enrichr library GeDiPNet 2023
Set type: genes associated with a disease
Resource: http://gedipnet.bicnirrh.res.in/

Genes (23):
AKT1, AXIN2, BMPR1A, CHEK2, DICER1, FBXO11, GREM1, KEAP1, KLLN, MLH1, MSH2, MSH3, MSH6, MUTYH, PIK3CA, POLD1, POLE, PTEN, RNF43, SDHB, SDHC, SDHD, SEC23B
